# pentose metabolic process

Organism: Xenopus tropicalis
Source: Gene Ontology annotations
Aspect: biological process
Evidence codes: IBA biological aspect of ancestor

The chemical reactions and pathways involving a pentose, any monosaccharide with a chain of five carbon atoms in the molecule.

Genes annotated directly (1):
- fggy (FGGY carbohydrate kinase domain containing): involved in, IBA

Further genes annotated to more specific terms (9):
- rbks (ribokinase)
- xylb (xylulokinase homolog (H. influenzae))
- uxs1 (UDP-glucuronate decarboxylase 1)
- otog (otogelin)
- otogl2 (otogelin-like 2)
- rpia (ribose 5-phosphate isomerase A)
- dhdhl (trans-1,2-dihydrobenzene-1,2-diol dehydrogenase like)
- dcxr (dicarbonyl/L-xylulose reductase)
- otogl (otogelin like)

Identifier: GO:0019321
Synonyms: pentose metabolism
Parent terms: is a monosaccharide metabolic process
Child terms with annotated genes: xylulose metabolic process (2); D-ribose metabolic process (2); pentose catabolic process (2); arabinose metabolic process (3); D-xylose metabolic process (3)
